Opportunistic Infections
Homo sapiens, Enrichr library DisGeNET

Set type: genes associated with a disease
Resource: https://www.disgenet.org

Genes (30):
AICDA, APOE, APP, CARD8, CCR2, CCR5, CD40, CD40LG, CYBB, GATA2, GCY, GEM, GJB2, HAMP, HLA-DQB1, HLA-DRB1, IFNG, IKBKG, IL2, IL23A, IL4, KIR3DL1, MMP2, MMP9, PDLIM7,
PML, RAG1, RBM45, TLR4, TNF
